GO term: positive regulation of myotome development
Species: Rattus norvegicus
Database: Gene Ontology annotations
Description: Any process that activates or increases the frequency, rate or extent of myotome development.
Identifier: GO:2000287
Parent terms: is a positive regulation of developmental process; is a regulation of myotome development
Regulates: positively regulates myotome development
Aspect: biological process
Evidence codes: ISO sequence orthology

Genes annotated directly (1):
- Dmrt2 (doublesex and mab-3 related transcription factor 2): acts upstream of or within, ISO
